AC1MTT7T
Homo sapiens, Probes & Drugs

Targets (11):
- HPGD (15-hydroxyprostaglandin dehydrogenase): biochemical pActivity 5.1
- MAPT (microtubule associated protein tau): biochemical pActivity 4.5
- RORC (RAR related orphan receptor C): biochemical pActivity 4.65
- AMPC: biochemical pActivity 4.4
- TGR: biochemical pActivity 6.2
- KDM4E (lysine demethylase 4E): biochemical pActivity 5.6
- FFP: biochemical pActivity 4.35
- FDHA: biochemical pActivity 6.55
- FBXO3 (F-box protein 3): biochemical pActivity 5.2
- PKM (pyruvate kinase M1/2): biochemical pActivity 4.75
- ALDH1A1 (aldehyde dehydrogenase 1 family member A1): biochemical pActivity 6.4
